Turpentine
Homo sapiens, Harmonizome dataset CTD Gene-Chemical Interactions

Link: http://ctdbase.org/detail.go?type=chem&acc=D014425
Set type: chemical
Association: gene-chemical associations by manual literature curation
Measurement: association by literature curation

Genes (7):
LHB, SLC39A14, PLA2G7, IL6, CGB3, PLSCR1, POMC
